Organism: Homo sapiens
Source: miEAA, GO Annotations indirect mature

microRNAs (162):
hsa-miR-1-3p, hsa-miR-106b-5p, hsa-miR-1207-5p, hsa-miR-122-3p, hsa-miR-122-5p, hsa-miR-1225-3p, hsa-miR-1233-3p, hsa-miR-124-3p, hsa-miR-1247-3p, hsa-miR-1273h-5p, hsa-miR-1284, hsa-miR-1293, hsa-miR-1304-3p, hsa-miR-1307-3p, hsa-miR-1323, hsa-miR-133a-3p, hsa-miR-133b, hsa-miR-136-3p, hsa-miR-149-3p, hsa-miR-17-5p, hsa-miR-181a-5p, hsa-miR-181b-5p, hsa-miR-181c-5p, hsa-miR-181d-3p, hsa-miR-181d-5p,
hsa-miR-188-3p, hsa-miR-1909-3p, hsa-miR-192-5p, hsa-miR-1976, hsa-miR-21-5p, hsa-miR-210-3p, hsa-miR-214-3p, hsa-miR-2276-3p, hsa-miR-23b-3p, hsa-miR-26b-5p, hsa-miR-296-3p, hsa-miR-30b-3p, hsa-miR-3127-3p, hsa-miR-3161, hsa-miR-3163, hsa-miR-3179, hsa-miR-3191-3p, hsa-miR-329-3p, hsa-miR-329-5p, hsa-miR-335-5p, hsa-miR-34a-5p, hsa-miR-34c-5p, hsa-miR-3529-3p, hsa-miR-3613-3p, hsa-miR-3619-5p,
hsa-miR-362-3p, hsa-miR-363-5p, hsa-miR-3689a-3p, hsa-miR-3689a-5p, hsa-miR-3689b-3p, hsa-miR-3689b-5p, hsa-miR-3689c, hsa-miR-3689e, hsa-miR-3689f, hsa-miR-3692-3p, hsa-miR-377-3p, hsa-miR-377-5p, hsa-miR-3941, hsa-miR-3943, hsa-miR-3977, hsa-miR-412-3p, hsa-miR-4262, hsa-miR-4263, hsa-miR-4279, hsa-miR-4284, hsa-miR-4299, hsa-miR-4313, hsa-miR-4464, hsa-miR-4471, hsa-miR-4481,
hsa-miR-4483, hsa-miR-449a, hsa-miR-449b-5p, hsa-miR-4504, hsa-miR-4509, hsa-miR-4530, hsa-miR-4632-3p, hsa-miR-4638-5p, hsa-miR-4655-5p, hsa-miR-4662a-5p, hsa-miR-4668-3p, hsa-miR-4710, hsa-miR-4728-5p, hsa-miR-4731-3p, hsa-miR-4744, hsa-miR-4745-5p, hsa-miR-4748, hsa-miR-4755-3p, hsa-miR-4763-3p, hsa-miR-4783-5p, hsa-miR-4789-5p, hsa-miR-4799-5p, hsa-miR-4801, hsa-miR-485-5p, hsa-miR-486-3p,
hsa-miR-507, hsa-miR-518b, hsa-miR-532-3p, hsa-miR-548au-3p, hsa-miR-548c-3p, hsa-miR-548o-3p, hsa-miR-548u, hsa-miR-549a-3p, hsa-miR-557, hsa-miR-5589-3p, hsa-miR-574-5p, hsa-miR-576-5p, hsa-miR-582-3p, hsa-miR-603, hsa-miR-6086, hsa-miR-6089, hsa-miR-6127, hsa-miR-6511b-5p, hsa-miR-657, hsa-miR-6721-5p, hsa-miR-6722-3p, hsa-miR-6741-3p, hsa-miR-6745, hsa-miR-6748-5p, hsa-miR-6749-3p,
hsa-miR-6752-3p, hsa-miR-6754-3p, hsa-miR-6756-3p, hsa-miR-6756-5p, hsa-miR-6766-5p, hsa-miR-6779-5p, hsa-miR-6780a-5p, hsa-miR-6785-3p, hsa-miR-6785-5p, hsa-miR-6795-3p, hsa-miR-6799-5p, hsa-miR-6801-3p, hsa-miR-6803-3p, hsa-miR-6810-3p, hsa-miR-6811-5p, hsa-miR-6827-5p, hsa-miR-6837-3p, hsa-miR-6846-3p, hsa-miR-6864-5p, hsa-miR-6867-5p, hsa-miR-6871-5p, hsa-miR-6883-5p, hsa-miR-6884-5p, hsa-miR-6885-3p, hsa-miR-6890-3p,
hsa-miR-7106-5p, hsa-miR-7161-5p, hsa-miR-7515, hsa-miR-761, hsa-miR-7855-5p, hsa-miR-8059, hsa-miR-8064, hsa-miR-8070, hsa-miR-8485, hsa-miR-93-3p, hsa-miR-93-5p, hsa-miR-933

microRNA set: voltage-gated sodium channel activity (GO:0005248)
